PMC6972857-41598 2020 57834 MOESM2 ESM.xlsx-NSE MRF-TF MYRF
Homo sapiens, Enrichr library Rummagene transcription factors

Study: PMC6972857
Set type: gene sets mined from supplementary tables of open-access papers
Resource: https://rummagene.com/

Genes (12):
ARID5B, SNAI2, FOSL2, SOX5, EPAS1, NR2F2, FOXC1, ERG, HAND2, GLIS3, HES1, FOXA1
